Transcription factor: ZNF91 (zinc finger protein 91)
Species: Homo sapiens
Database: ChEA3 tissue library, fibroblast
Content: genes co-expressed with the factor in samples of this tissue

Co-expressed genes (300):
MYT1L, PPM1L, GPRIN3, KIF5C, ZC3H6, CEP85L, MATR3, CSRNP3, BCL2L1, IGF1, MGA, BIRC6, CRY2, SRGAP3, APC, CLASP2, KIDINS220, GRM5, TTBK1, DCLK1, HLF, ZBTB37, RUFY3, NRSN1, PCSK1N,
FAT3, HERC1, PCDHAC1, SBF2, KRTAP5-2, NCAM2, SNAP25, RANBP2, XPR1, RPAP2, DUSP26, PIK3R1, KIF1A, NBEA, RIMS2, RALGAPA1, TET2, R3HDM2P1, CAMK4, RRAGD, SCAMP1, ZNF844, DICER1, CNTN1, SCAMP5,
TRIM9, UBR5, SNAP91, SF3B1, TMOD2, PPP2R2B, CLCN4, CYFIP2, NRXN1, RIMBP2, RLF, RGPD5, RLIM, LMTK2, KDM5B, NCOA1, DST, SEPTIN3, ABCD2, DOCK3, MGAT4C, SYP, DUSP8, PHF3, SYT1,
AKAP9, PTAR1, TBC1D8B, FBXL21P, FOXK1, DNAJC27, FBXW7, BLTP1, TMEM45A, NAP1L2, SPG11, ZNF776, MIPOL1, ADCY1, EFNA3, ZDBF2, AVL9, BLOC1S6, AC012078.2, NDST4, RARB, TAOK1, PEG10, HSPA4L, MED13,
PCLO, GTPBP1, PODXL2, ADGRB3, RBM15, SYNE1, KIF1B, BRWD1, KMT2C, ASH1L, RMND5A, MTCL3, KPNA5, LRP1B, PIWIL2, LMTK3, SCRT1, ATRNL1, NOPCHAP1, CD160, SLC8A3, KALRN, CEP350, ALMS1, RORA,
KIAA1328, FRRS1L, CCNL2P1, ZNF274, DLX1, GRIA2, NUCLEOLINP1, STMN4, COL25A1, ATF7IP, SLC4A10, HELZ, ZYG11B, MAP3K10, AEN, SFPQ, DUX4L8, SECISBP2L, SP4, ATP8A1, MRPS5, INTU, HELB, BNIP3P1, THSD7A,
DLX2, ZNF609, KMT2A, SEMA5A, HS6ST3, SPTBN1, REV3L, BRSK1, CD28, RRM2B, ZNF774, SEMA6B, GVINP1, ITPR1, FRK, NRXN2, TMED5, YTHDC1, SLC23A2, DNM3, ERVMER34-1, FRMD4B, HBD, STRBP, RP11-44F14.1,
KIAA0513, DDX6, KLHL32, RSRC2, NSG2, KBTBD11, SCD5, KLHL11, HECTD1, MPIG6B, OLFM3, MRPS30, DTX3, ANKRD17, ANKRD23, RGPD8, GIGYF2, CNTN5, PPARGC1A, DYRK1A, SCAF8, CTD-2014N11.1, MORC4, CATIP, UBC,
BRINP1, FTO, RGR, ANK2, WDFY3, ASTN2, ITM2A, MAGEB3, ZNF665, ESYT3, TULP4, ZNF530, GPX6, TRIL, DLG2, CHD8, CELF1, TNRC6B, LRBA, BCAS3, AC093698.1, HAPSTR1, FBXO21, ZNF329, ADGRL1,
LRIG2, ENHO, NEDD4, ZFR, SLC4A1AP, PTPN4, TCF20, VPS13C, BRINP3, STAC2, CPNE4, SIAH3, GRK3, RIC3, SLAIN1, ZNF780B, RABEP1, PPM1D, GPATCH8, FAM241A, ALS2, CA11, N4BP2, FAM171A2, ZNF580,
ZNF594, HOMER1, FOXO6, RAPGEF4, CAND1, WAC, CLTC, RC3H2, SSX7, LIN7A, CHD9, LRRC8B, BAZ2B, GOLGA2P7, METTL15, ACSL6, CDS2, SMG1P1, TCF4, TTBK2, GDF11, BMF, ATCAY, ROBO1, ELMO1,
LNPEP, CPE, BRAF, PLEKHA5, FEM1B, ZNF445, LRRC43, MAPKAPK5, DHRS3, OR7K1P, RPL9P28, DDX24, PPFIA2, PSD, GSDMB, HECTD4, ADAM22, BRWD3, ATP6V0A1, SLC4A1APP1, AC009014.3, SLF2, ATM, RBM39, RP11-257K9.8
